Organism: Homo sapiens
Source: Harmonizome dataset InterPro Predicted Protein Domain Annotations
Set type: protein domain
Association: protein-protein domain associations by sequence similarity to domain signatures
Measurement: association by computational motif search

Genes (51):
APBB1, APBB2, APBB3, ARHGAP12, ARHGAP27, ARHGAP39, ARHGAP9, BAG3, CEP164, CMTR1, DGCR8, DMD, DRP2, FNBP4, FRMPD4, GALNT9, GAS7, HECW1, HECW2, IQGAP1, IQGAP2, ITCH, MAGI1, MAGI2, MAGI3,
NEDD4, NEDD4L, PCIF1, PIN1, PLEKHA5, PLEKHA7, PQBP1, PRPF40A, PRPF40B, SAV1, SETD2, SMURF1, SMURF2, STXBP4, TCERG1, TCERG1L, UTRN, WAC, WBP4, WWC1, WWC2, WWOX, WWP1, WWP2, WWTR1,
YAP1

Gene set: WW domain
Link: https://www.ebi.ac.uk/interpro/entry/IPR001202
